Organism: Homo sapiens
Source: DisGeNET, all sources
Class: Neoplastic Process

Score 0.3 or more (12):
AKT1, ALAD, CST3, CSTB, CTSL, HES1, NF2, PGR, PTEN, SMO, MLLT10, BAP1

Disease: Cerebral Convexity Meningioma
UMLS: C0751303
